dendrite development
Homo sapiens, miEAA, miRPathDB GO Biological process mature

microRNAs (19):
hsa-let-7c-5p, hsa-miR-126-3p, hsa-miR-132-3p, hsa-miR-155-5p, hsa-miR-195-5p, hsa-miR-199a-3p, hsa-miR-19a-3p, hsa-miR-19b-3p, hsa-miR-200b-3p, hsa-miR-200c-3p, hsa-miR-214-3p, hsa-miR-223-3p, hsa-miR-224-5p, hsa-miR-29a-3p, hsa-miR-31-3p, hsa-miR-3667-5p, hsa-miR-376c-3p, hsa-miR-429, hsa-miR-497-5p
